Organism: Homo sapiens
Source: Enrichr library GO Biological Process 2026
Set type: genes annotated to a Gene Ontology biological process
Resource: http://www.geneontology.org/

Genes (9):
- ANKRD24 (ankyrin repeat domain 24)
- CLRN2 (clarin 2)
- PDZD7 (PDZ domain containing 7)
- PLS1 (plastin 1)
- REST (RE1 silencing transcription factor)
- SOD1 (superoxide dismutase 1)
- STRC (stereocilin)
- TPRN (taperin)
- WHRN (whirlin)

Gene set: Auditory Receptor Cell Stereocilium Organization (GO:0060088)
